Exostoses
Homo sapiens, Human Phenotype Ontology gene annotations

An exostosis is a benign growth the projects outward from the bone surface. It is capped by cartilage, and arises from a bone that develops from cartilage.

Identifier: HP:0100777
Synonyms: Formation of new noncancerous bone on top of existing bone
Parent terms: is a Neoplasm of the skeletal system
Child terms with annotated genes: Rib exostoses (4); Scapular exostoses (2); Multiple exostoses (8); Pelvic bone exostoses (3); Exostosis of the external auditory canal (3)

Genes with this phenotype in their diseases (17):
- ACAN (aggrecan): short stature and advanced bone age, with or without early-onset osteoarthritis and/or osteochondritis dissecans (OMIM:165800)
- AKT1 (AKT serine/threonine kinase 1): Proteus syndrome (ORPHA:744, occasional)
- ALX4 (ALX homeobox 4): Potocki-Shaffer syndrome (ORPHA:52022, very frequent)
- ATP7A (ATPase copper transporting alpha): Occipital horn syndrome (ORPHA:198, very frequent); occipital horn syndrome (OMIM:304150, 3/4); Menkes disease (ORPHA:565, frequent)
- COL11A2 (collagen type XI alpha 2 chain): Autosomal dominant otospondylomegaepiphyseal dysplasia (ORPHA:166100, occasional)
- COL2A1 (collagen type II alpha 1 chain): Dysspondyloenchondromatosis (ORPHA:85198, very frequent); Autosomal dominant otospondylomegaepiphyseal dysplasia (ORPHA:166100, occasional)
- EXT1 (exostosin glycosyltransferase 1): Trichorhinophalangeal syndrome type 2 (ORPHA:502, very frequent)
- EXT2 (exostosin glycosyltransferase 2): Potocki-Shaffer syndrome (ORPHA:52022, very frequent); Seizures-scoliosis-macrocephaly syndrome (ORPHA:466926, occasional)
- FGFR3 (fibroblast growth factor receptor 3): severe achondroplasia-developmental delay-acanthosis nigricans syndrome (OMIM:616482, 1/3)
- IDH1 (isocitrate dehydrogenase (NADP(+)) 1): Maffucci syndrome (ORPHA:163634, frequent)
- IDH2 (isocitrate dehydrogenase (NADP(+)) 2): Maffucci syndrome (ORPHA:163634, frequent)
- PHF21A (PHD finger protein 21A): Potocki-Shaffer syndrome (ORPHA:52022, very frequent)
- PTEN (phosphatase and tensin homolog): Proteus-like syndrome (ORPHA:2969, frequent)
- PTPN11 (protein tyrosine phosphatase non-receptor type 11): Metachondromatosis (ORPHA:2499, very frequent)
- RAD21 (RAD21 cohesin complex component): Cornelia de Lange syndrome 4 (OMIM:614701); Trichorhinophalangeal syndrome type 2 (ORPHA:502, very frequent)
- SHOX (SHOX homeobox): Léri-Weill dyschondrosteosis (ORPHA:240, very frequent)
- TRPS1 (transcriptional repressor GATA binding 1): Trichorhinophalangeal syndrome type 2 (ORPHA:502, very frequent)

Further genes annotated to more specific terms (4):
- CHD6 (chromodomain helicase DNA binding protein 6)
- CHRNG (cholinergic receptor nicotinic gamma subunit)
- IPO8 (importin 8)
- MSX2 (msh homeobox 2)
